# Asthma

Organism: Homo sapiens
Source: Harmonizome dataset GWAS Catalog SNP-Phenotype Associations
Set type: phenotype
Association: gene-phenotype associations by manual GWAS curation
Measurement: genetic association by data aggregation from genome-wide association and other genetic association studies

A bronchial disease that is characterized by chronic inflammation and narrowing of the airways, which is caused by a combination of environmental and genetic factors. The disease has_symptom recurring periods of wheezing (a whistling sound while breathing), has_symptom chest tightness, has_symptom shortness of breath, has_symptom mucus production and has_symptom coughing. The symptoms appear due to a variety of triggers such as allergens, irritants, respiratory infections, weather changes, exercise, stress, reflux disease, medications, foods and emotional anxiety. (Human Disease Ontology, DOID_2841)

Genes (29):
- NOTCH4 (notch receptor 4)
- GSDMB (gasdermin B)
- IL33R (interleukin 33 receptor)
- PBX2 (PBX homeobox 2)
- TSBP1 (testis expressed basic protein 1)
- IKZF4 (IKAROS family zinc finger 4)
- CRB1 (crumbs cell polarity complex component 1)
- SLC30A8 (solute carrier family 30 member 8)
- HCG23 (HLA complex group 23)
- IL18R1 (interleukin 18 receptor 1)
- SMAD3 (SMAD family member 3)
- PYHIN1 (pyrin and HIN domain family member 1)
- GSDMA (gasdermin A)
- LOC101928947
- IL2RB (interleukin 2 receptor subunit beta)
- IL6R (interleukin 6 receptor)
- HLA-DQA1 (major histocompatibility complex, class II, DQ alpha 1)
- PDE4D (phosphodiesterase 4D)
- GAB1 (GRB2 associated binding protein 1)
- IL13 (interleukin 13)
- RORA (RAR related orphan receptor A)
- SLC22A5 (solute carrier family 22 member 5)
- RAD50 (RAD50 double strand break repair protein)
- PRKG1 (protein kinase cGMP-dependent 1)
- LOC101928940 (uncharacterized LOC101928940)
- CARINH (colitis associated IRF1 antisense regulator of intestinal homeostasis)
- ACO1 (aconitase 1)
- ZNF665 (zinc finger protein 665)
- MAVS (mitochondrial antiviral signaling protein)

Link: https://www.ebi.ac.uk/gwas/search?query=Asthma
